Organism: Homo sapiens
Source: Harmonizome dataset TISSUES Experimental Tissue Protein Expression Evidence Scores (part 1 of 2)
Set type: tissue
Association: protein-tissue associations by integrating evidence from experimental studies
Measurement: association by data aggregation

Genes (4319):
EEF1A1, NRIP1, VHL, HSPG2, CLTCL1, SPTBN2, PRPF8, TXNL4A, FLNB, FLNC, EXOC5, ITIH1, VCL, UTRN, GPI, SLC20A1, COPRS, KTN1, NHERF4, NCF1, HUWE1, PAICS, SUPT6H, NFE2L1, AHNAK,
CLTC, SACS, RPL11, CALM2, CALM1, DMRTB1, LPCAT3, TAGLN, SEC61A1, GGA1, COL14A1, DENND2B, STS, MTCH2, DRC7, SMPD4, ENO1, MCL1, ODC1, PLA2G6, GHITM, MAP1S, PCNA, ILF3, ILF2,
PPT1, G3BP1, MGA, SAMD4A, SAMD4B, CDC42EP4, NUCKS1, XRCC5, XRCC6, ELAC2, FTL, KLHDC2, KLHDC3, MMS19, ACTN1, ACTN4, GDI2, GDI1, PDXK, IQCN, KLHL10, AZIN1, KCTD19, TUBA1B, TUBA1A,
POMT1, NPLOC4, CALR, CALU, NUP62, DCN, PPP6C, RFPL4A, ISYNA1, SLC38A2, YBX3, YBX2, NCOA4, UBA52, HNRNPA1, HSPD1, TPI1, UBA1, GLUL, NT5C1B, RPGRIP1, NACA, USP10, USP11, SUPT5H,
FXR1, STRAP, KIFC3, YWHAQ, YWHAB, YWHAE, DOCK1, ACSBG2, PPIA, NAA50, RRM2, RRM1, DCTN1, RAN, GOLGB1, SNRNP200, PRR30, IFNB1, YY1AP1, FDFT1, CARHSP1, TTC12, WBP2, COL6A2, MORF4,
DDX24, SHARPIN, CHKB, AP2B1, LTA4H, MROH7, NUP155, SERPINA4, SERPINA5, BUB1, NASP, CLDND1, RIC8A, PHF8, PHF7, CHMP1A, TMBIM6, GLG1, ODF2, TMSB4X, CDKN3, WDR6, WDR1, IRGC, CBX3,
PFKP, PFKM, SSR1, PGK2, PGK1, CKAP2, CKAP5, OS9, DNAAF8, TMED4, HNRNPU, HNRNPK, HNRNPC, HNRNPF, SPATA6, SPATA4, GART, GARS1, EWSR1, SERINC1, SERINC3, PINK1, DCAF6, DCAF5, OAZ2,
OAZ1, EEF1G, RPL9, RPL6, RPL4, RPL5, RPL3, SCD, TMEM69, RPL7, PRM1, PRM2, PDXDC1, MIEF1, WDR48, MKRN1, MKRN2, PBK, PCYT2, PHGDH, PTGES3, MTREX, EPRS1, NUP214, TPGS2,
RNFT1, DGCR2, MTFR1, HSPA1A, LAPTM4A, LAPTM4B, GPBP1, MAT2A, RACK1, FTH1, TNXB, TNXA, BSCL2, PRKCSH, PSMD1, PSMD3, PSMD2, DKK3, TUBB, HDAC6, PI4KAP2, CTNNA1, RSL1D1, PTTG1IP, ZC3H14,
DHX9, NUP98, NUP93, PSAP, LRPAP1, SYPL1, RFX4, APP, RFX2, IGFBP7, TXNIP, CLIC4, AP2A2, BRDT, BRD8, BRD2, SUPT20H, ANKLE2, ARHGAP28, MFGE8, OGDH, DAZL, H3-3B, H3-3A, CSNK1A1,
RAP1B, MYF5, MYF6, MYOD1, TFG, LRRC41, ATP5F1A, LMNA, SPTBN1, PHC2, H2AZ1, POLDIP3, YTHDF2, UBE2D3, VCF1, MBOAT7, CDCA7L, MORC2, LGALS3BP, NEK4, AURKC, ACADVL, SKAP2, ZHX3, FBXL5,
ATP5F1B, CLPB, NHERF1, NBPF1, TM9SF2, CMTM2, KPNA2, PPP2R1B, ZMYND12, ZMYND10, PBXIP1, BOLL, HDLBP, KARS1, ACLY, ACTR1A, CREM, TMSB10, QSOX1, GNPAT, BAG6, BAG5, TMPO, NAP1L1, CANX,
ABHD2, PTPA, PTGDS, PRAME, EXOSC3, SKP1, SUN1, MAEA, MAEL, AHCY, DDX4, DDX5, IPO4, IPO5, PLOD1, RAD21, SMG9, SF1, DDX39A, ACTB, STARD10, NOP56, MMP2, UBAP2L, WARS1,
NPAS2, MAN2B1, FSTL1, DPY19L2P2, UBB, UBC, NBR1, CASC3, TMX4, DAZAP2, NUP88, PKM, LAMP2, NONO, PARP1, EIF3C, EIF3D, TICAM2, ARL6IP1, MYCBPAP, ANKRD7, SQLE, NDUFAF3, PRKAR1A, TKT,
NDFIP1, LY6G5B, BTF3, AGBL5, AKAP8L, PSMA4, UBR4, CCNY, PIAS4, SDHA, SDHD, CAPZB, HMGB1, GEMIN4, EIF3L, EIF3A, EIF3E, DNAJB1, DNAJB6, SAE1, PPP1R3E, RBM8A, M6PR, NXF1, NXF3,
FAF2, GCN1, VPS35, PXN, TARDBP, HYOU1, CALD1, SYMPK, NPEPPS, RAB7A, HNRNPH1, HNRNPUL1, DCAF12, KLHL21, EI24, GLE1, COPB1, COPB2, GLB1L, SNX17, TMEM87A, NEFL, MMADHC, LCA5L, PLS3,
XPO1, SPARC, TBL2, PRDX6, PRDX3, PRDX1, ZC2HC1C, DEF8, ALDH1A1, ALDH1A2, RHOA, HIGD1A, POLR1B, ENG, SUGP2, SUGP1, TMED10, PITRM1, RNASE1, CCDC86, ACRBP, TOMM20, RPL31, BSDC1, CENPT,
DHX30, HACD3, NDUFB4, KANSL3, RFPL3S, SPAG6, P4HB, SPAG5, GABARAP, HARBI1, RNF38, INTS7, INTS6, TPP1, YME1L1, SURF4, STK31, DNAAF3, CLEC16A, MAP2K2, SCAP, CSNK2A1, LDHC, KDM5B, IFT122,
GRN, ATP1A1, ATG4B, HMG20A, MLF1, API5, VCP, TUBG1, DNAJA1, RNF138, ZFAND6, ZFAND5, ZFAND4, CHD4, CAP1, POLRMT, CORO7, BCAT1, HSP90B1, PPP1R2, CMTR1, DDX23, DDX20, STOML2, GNAS,
PTCD3, AGFG2, SLC44A2, C1S, TPX2, RNF4, CBY2, HIPK1, LARP1, EIF1, SINHCAF, RUVBL2, RPS3A, DRG1, TCP11, KIF2C, KIF2B, INSIG1, PLK1, NRDC, EFTUD2, DBF4, NISCH, CSNK1D, G6PD,
SERPINF1, SREBF1, WSB1, GANAB, ZWILCH, RGPD2, RGPD1, ACTL7A, ETNK2, RAB21, SHISA5, TMEM219, FBXW5, CCT6B, KAT7, GAPDH, SLC3A2, MS4A14, FSCN3, FSCN1, MBTPS1, EIF4G2, EIF4G1, TACC2, KIF20B,
RPL32, ATF4, SAMM50, GFPT1, SLC2A14, RPL23A, BSG, GSG1, TSC22D1, AMD1, IARS1, FGFR1, EIF5, EIF6, NT5C2, C16orf82, CSE1L, UNC45A, FHL5, ARHGEF12, PRMT2IP, RBM5, RBM4, RBMX, FBLN2,
VRK3, HSPH1, WASF1, WASF2, YWHAZ, ADAD1, SHCBP1L, WLS, CCT8, CCT2, CCT3, CCT7, CCT4, CCT5, STAG3, UBE2V2, PGAM1, HMGA1, RPL13A, LRPPRC, STAU1, RPLP0, SLC16A1, HIF1A, DDR1,
HADHB, HADHA, AP1M1, TKTL1, TKTL2, MATR3, ATG13, MCM7, MCM4, SQSTM1, CABS1, SLC25A44, FDXR, CRISP2, RNPS1, MFF, TNNT2, C11orf58, KPNB1, RTN3, RAB10, PCLAF, SEC23B, GAA, UGP2,
ATG9A, EHD1, CD164, TTC21A, PRMT5, PLIN3, TRIM36, ADO, MOV10, DDB1, FUCA1, CLU, ACTG1, SNORA29, ZNF207, QARS, ATP11A, RNH1, NPM1, PPP3R2, SCCPDH, SERP1, QRICH1, TERF2IP, MYO3A,
CUL4B, IMMT, RNF216, MED24, SEPTIN9, SEPTIN7, SEPTIN6, SEPTIN2, YARS1, SARAF, RAE1, KDELR2, INTS15, NELL2, RBM12, CYB5R3, BCAR1, CD99, GOLGA7, DNM2, TRAP1, LDHA, LDHB, DNM1L, SERPINH1,
RNF17, RNF10, TMEM212, IPO13, PSMA6, NDRG1, SRSF5, SRSF1, SRSF3, SRSF2, ZNF587, ZER1, TSSK6, SF3B3, PIGT, SWT1, AKAP1, AKAP3, CDK5RAP3, ATP6V1B2, NCSTN, BCAP29, SNRPN, DNAI1, IFITM2,
ARFGAP3, RAB4B, ATP6AP1, RBBP7, RBBP4, CCIN, SAXO1, TMEM97, RPS11, EIF4A1, EIF4A2, TLE4, LRWD1, MBD1, TUBA3C, TUBA3D, RAB11A, DHCR24, GUSB, VIM, AP2M1, GAPDHS, BBS1, CSDE1, VPS35L,
ARF3, ARF1, ARF4, RAB11FIP5, CD46, PAK6, MFSD2A, GKAP1, CLGN, SMARCA5, OLA1, CKB, CUL1, APMAP, HSP90AB1, PA2G4, SUMO2, RNF40, VAT1, MUL1, ZNF574, RPL15, TOMM34, RPL10, RPL13,
RPL18, MORF4L2, DTX2, NSF, ADGRG1, SYVN1, AMZ2, PPP2R1A, LEF1, IVNS1ABP, SF3A1, RANBP2, CAPRIN1, A2M, TRMT1, MARS1, MYOG, CNOT1, STK25, PIWIL2, PIWIL1, SPDYA, ATP5PB, NUP58, DHCR7,
PABPC1, SERBP1, CABYR, RSL24D1, PPM1G, CS, RMND5B, PPP1CC, SRP9, PPP2CA, HSBP1, COPA, GPR137, ATF7IP, PNPLA6, WBP11, FYTTD1, TNPO1, ACE2, NCAPD2, ARL8B, GYG1, CNTN1, TXNRD1, FBXO21,
IQGAP1, IQGAP2, CST3, ATP6V1G1, CYCS, DDX3X, DDX3Y, ALDH9A1, RPS27A, LAMA2, GPBP1L1, SPATA20, TSPAN3, TSPAN6, AP1G1, HSP90AA1, SCP2, PDCD6IP, ACTL6A, HSPA2, HSPA5, HSPA9, HSPA8, SRPK1, RPN1,
RPN2, ZNF600, RPS4X, PAPOLA, CYP51A1, SLC25A6, MED26, RPS7, RPS6, RPS3, RPS2, RPSA, RPL28, RPL21, TRIM37, TPP2, SLC2A5, SLC2A3, SLC2A1, SF3B2, ADD3, ADD1, IK, GOT2, STMN1,
ELOVL5, PEA15, BZW1, GMCL1, TPT1, APLP2, GK2, TKFC, DPY19L2, FKBP8, MAN2C1, GPX4, ROPN1L, YPEL5, EIF4E, EIF4B, SND1, USP1, USP2, APH1B, STAT1, FAAH, KRABD1, SELENOT, IGF2R,
CRTAP, CFD, SIDT2, ABCE1, PRKAR2A, MAGT1, VMP1, ERGIC3, ERGIC1, CALM3, DLGAP4, DLGAP5, CHMP5, JPT1, LRRC27, LRRC20, CFAP210, ALPL, GOLGA8F, GOLGA8A, PTPMT1, ATP5F1C, NPC2, DAG1, SGSM3,
KDM1A, BTG1, GGA3, PSMB7, PSMB2, PSMB1, LMBR1L, SELENOF, CIBAR1, SYCE1, ZPBP, ST7, RPL12, IFT88, GPATCH2, MTCH1, TTC29, IFT56, ENO4, FBXO15, BCLAF1, EPB41L3, EPB41L2, EPB41L5, PCNP,
PACRG, SAFB, NGLY1, LMX1A, CCNA1, DYNC1I2, LAMB2, MGP, ADSS2, GAS2L1, JPT2, ABI2, ABI1, TIMP1, ACACB, GLT8D1, EXD2, ELP3, ELP2, SPATA17, SPATA16, SPATA18, HLA-B, CITED1, ZNF410,
EZR, ABLIM1, RAB6A, SERF2, ALG8, INSL3, KLHL12, KLHL17, NOTCH2, GPHRB, LGMN, ADIPOR2, ADIPOR1, TPD52L3, USP9X, CATSPERE, KCTD10, SLC25A39, TUBA1C, PCID2, STOM, RTF2, EXOSC10, MOB4, LOXHD1,
CEP43, DHX29, ZFHX4, PFN2, SSX2IP, NFYC, ARCN1, HSPA4L, INTS11, LYPD4, CALCOCO1, CALCOCO2, RGS5, CD24, LSM4, MARCHF10, PLCD1, SOS1, SMARCC1, SLC38A7, SLC38A9, YBX1, POM121L4P, IDI1, UBXN11,
DAW1, HNRNPA3, TYMS, CTSA, CTSB, CTSF, PDPN, TMEM94, UBA2, PWP2, PENK, GNS, JARID2, IP6K2, ACOT13, GOLGA8DP, NR5A1, USP16, USP14, INPP1, UBAC2, RHBDD2, CHCHD2, RPL7A, ZNF512,
TSPYL6, NUDC, GSTA1, DYNLT1, SIGLEC14, CNBP, ETFRF1, SPMIP4, PLD3, TSLIG3A, RPSA2, SMIM14, KBTBD4, TSR1, TF, SRSF11, SRSF10, RWDD2B, GFM1, SLC4A2, DCTN2, DCTN4, RPS4Y1, ITGB1, HNRNPR,
C1QBP, HNRNPL, RAD54L, ABCB6, MKNK2, MKNK1, OSBP2, TBCCD1, CAMLG, TOM1L2, HLA-DQA1, ANKMY1, XBP1, C2orf42, TUG1, CDCA8, RELA, CRISPLD2, COPS8, COPS3, COPS5, IGF2, TEX10, ENO2, GPS1,
GLO1, TTC16, DALRD3, GTF2A1L, OBSL1, TP53I11, COL1A2, WAPL, EIF1B, WBP1, PCM1, RNF123, PDZRN3, DDX25, DIS3, BAP1, FBH1, MAPK1IP1L, CENPBD1P, CAPZA2, CAPZA1, TRPC4AP, RPL37A, NFATC4, SRRT,
ALKBH7, SNW1, CDK20, NRIP3, SH3GLB1, TEX19, TEKT3, SEC14L1, UPF1, AEBP1, SOD1, RANGAP1, VWA1, ISLR, NIT1, CARS2, MAPK1, VWA3B, SERPINA3, RUBCN, RAB5C, CSRNP2, BUB3, NUPR1, TMEM130,
TCP10L, PHF1, RPS24, RPS25, RPS23, RPS20, RPS29, PREB, SNAPC3, ODF1, UBE2G2, CEBPZ, APBB3, ATP6V1E2, PEBP1, CBX5, ERCC3, PFKL, SSR3, HM13, OXA1L, SLC12A4, DPM1, CHURC1, AFAP1L2,
PCMT1, SLAIN2, TMEM50A, TMED5, TMED2, ARPP19, HNRNPM, TADA3, CD59, SRP54, SPATA8, SPATA3, SPATA2, SPATA7, GTF3C5, CD99L2, EEA1, ARL2BP, OTUB1, DCAF8, POLR3H, DNMT1, TNP1, SLC6A16, HMGCS2,
ELAPOR1, OAZ3, RPL8, ITM2C, FSCB, HOOK1, IGHG1, ZSCAN18, WDR45, WDR46, C5orf24, TMEM67, ITM2B, ZNF540, FAM163A, RARS1, HDGFL1, NOP14, AMOTL2, VPS52, DNAJC10, DNAJC11, SUPT16H, KIAA0319L, HARS1,
DHX16, DHX15, NOX5, NAA20, TBC1D15, HSPA13, STAMBPL1, KIF9, CCDC74B, ESYT1, SLC9B1, NUTM1, FHIP1B, AQP5, FHL1, GATAD2A, ARL4A, TP53BP1, GLRX3, KLHL7, TCTN3, TCTN1, FATE1, UBQLN3, UBQLN1,
ULK4, UBQLNL, UBL3, SV2A, HSD17B12, ZNRF4, EFCAB6, PSMD8, PSMD6, DHDDS, COPS7B, CEP350, HDAC2, TRAPPC12, MAP3K11, CERS3, POLE3, SLFNL1, DKKL1, UBE2L3, PLAT, GTSE1, B2M, NOP2, TCEA2,
CNTF, PNN, ADNP, IGFBP5, NSUN4, BRD3, AKIRIN1, CSNK1G2, SRRM2, EFHC1, SPG7, MAU2, CUX1, LDLR, UBFD1, ACRV1, CAVIN3, FNDC4, KASH5, ATP6V0A1, MATN2, BDH2, FLVCR2, GGPS1, TMEM109,
FOXH1, STAT6, HLTF, MOGS, REC8, PHC1, H2AJ, NCAPG2, DPEP3, BAIAP2, ALDH18A1, GLB1, SAP130, APOE, PREPL, RNF19A, CCDC7, NDFIP2, HP, LETMD1, AURKA, PITPNA, LMNB2, MRPS27, JMJD4,
HS3ST1, ZNHIT3, TTYH2, TBPL1, ACE, MPZL1, CPD, TM9SF4, TM9SF3, MEPCE, ARIH2, CMTM3, CMTM6, GNG2, FUS, CLK1, CLK2, SPATA33, ELN, HSF1, RORA, ZNF473, KPNA6, KPNA5, KPNA3,
KPNA1, B4GALT3, PEDS1, TAF7, HMOX2, PRNP, PRND, ZNF672, LSR, LSS, PRSS54, VAPA, SPATA31G1, EIF4E2, WDR77, PRPF6, PIP4K2C, DEFB119, AIDA, NDC1, TRIM28, ATXN10, NAP1L4, ABHD8, USO1,
TBC1D23, ANKRD36, TBCK, BCKDK, PAOX, CRYBG3, TFIP11, LIMS1, CDH2, FAM53C, TIMP3, TIMP2, TSACC, DDX1, HLA-C, SLC7A5, NRBP1, RAB8A, FADS1, FADS2, CEP70, PRKRA, TSN, MST1, AP1S2,
CGGBP1, FUT8, DDX39B, PAFAH1B1, NAE1, USP32, USP34, SHMT2, PPFIBP2, SUPT7L, JUN, LTAP1, CTNND1, ATL3, PIN1, FSTL3, NUF2, IGHMBP2, RNF220, CDC42SE2, PUM1, TNFRSF10B, ERAL1, LCP1, OGA,
CEP170, NAPRT, NAT10, RPRD1A, RPRD1B, NCAPH, EIF3G, BCAS3, BNIP3L, LIMK2, CCDC74A, PTBP2, PTBP1, MYG1, RFC3, PIK3R3, REEP1, REEP6, ARL6IP5, SEC31A, LONP1, ABCD3, NUP133, NDUFAF7, TIMM50,
MSL3, PARPBP, MFN2, FAM117A, ATP6V0D1, PTPN1, PSMA2, GUCD1, AGPAT5, ANGEL1, EIF3CL, UBR7, CCNH, CCNI, NCKAP1, UAP1, PIAS2, TEX30, SMG7, FAM114A2, C22orf23, TOMM6, EIF3I, EIF3M, EIF3B,
EIF3F, MKKS, RNF149, RNF141, GRSF1, VPS37A, CAST, ADAM29, TMSB15A, ANXA2, ANXA6, MEST, MRGBP, PYGB, PMS1, PMS2, OSER1, SLC19A1, PGM1, CDC20, STAG3L1, VPS39, THY1, MMP15, RIOK3,
EGLN2, ETF1, GTF2A2, CSTF1, SOX30, PPP6R2, PPP6R1, LANCL1, HNRNPH3, PAIP2, GET1, TCF12, RPRD2, KLHL25, POLL, GGN, PRC1, PRCC, SPIN1, IFT57, LPP, JAM3, GALNT2, NLRP2, PSEN1,
C5orf47, NSFL1C, POFUT1, SNX14, SMTN, SPINT2, EEF1B2, BRAP, HAX1, NELFA, HACL1, APOA5, XPO5, XPO7, XPO6, SESN1, SESN3, BMERB1, NFX1, CIRBP, CCDC90B, PPP5C, MDN1, AMPD2, RUSF1,
PRDX4, CD34, ACADM, GALC, CSNK2B, SMARCB1, FXYD6, CHTF8, TSC2, GPRC5B, RCN2, RHOC, SMC4, TRAF2, METTL13, POLR1D, NR2F2, CEP41, CTTN, EIF2S3, CACUL1, OSBPL10, PODN, SET, PPP4R1,
PRSS23, CATSPERT, FARSB, SECISBP2, CCDC87, TOP2B, TOP2A, SNRNP70, TXNDC12, RHEB, EMC1, CENPU, NET1, DHX38, TRIB2, NDUFB5, MRRF, PHB1, RBM39, UGGT1, LYPLA1, SPAG9, C6orf89, P4HTM, CIZ1,
DERL1, MIR3124, RNF32, MYL6, MYLK, GORASP2, GORASP1, CCDC136, STK36, ASNS, PSMF1, UTP4, PRPS2, CAND1, PRPS1, LUZP6, SPPL2B, ATP2A2, RETREG3, RETREG2, RNF114, ZC3H15, SPHK2, DPYSL3, VCX,
PBX1, GARIN1B, CLCN7, DNAJA2, RNF139, DGLUCY, CTPS1, LGALS8, TAX1BP1, DR1, TTC3, MPI, ZFP36L1, ADH5, PPP1R7, RRP12, CDK16, HLA-DRB1, KRT75, U2SURP, PTK2, PTK7, DDX27, RAB3IP, DAXX,
AGFG1, MFAP3L, ACTR3, GDE1, HIPK4, NAPA, ATMIN, TMEM123, PELP1, ZNF692, COPZ1, RUVBL1, NUDCD3, IFI6, KIF22, TFRC, CCDC39, CFAP100, NECAP1, NECAP2, COPG1, PLK2, MAGED1, MAGED2, DPPA2,
TRIM41, DDOST, HMGN4, HMGN2, HMGN1, CPSF7, CPSF6, CPSF3, TTLL5, TTLL4, TTLL2, PSME3IP1, SAXO6, MDM2, VPS26A, OXCT2, MTA1, ZNF451, RGPD4, RAB2A, ACTL7B, PPP2R3C, SFMBT1, ZPBP2, STRADA,
TPM3, SH3RF2, CCT6A, CANT1, PER1, RPUSD3, ZNF616, G2E3, VARS1, RDH11, WDR54, EIF4G3, KIF20A, ADRM1, RPL38, RPL30, BUB1B, PPWD1, SDF4, CTNNAL1, SENP2, SENP1, SARS1, TRA2B, UBE2N,
NDUFA5, BIRC5, CRY2, HDIP1, H2BC1, HENMT1, SDCBP, SLC39A1, TP53TG3B, SCAF4, SCAF8, RBM6, CAD, ARSA, FBLN1, FBLN5, TRAM1, VAMP3, PLEKHB2, LZTFL1, ADAD2, FLII, SIRT3, PGAP2, CTNNB1,
WNK1, TOB1, LBR, LBH, SNX6, RPL27A, FABP3, PPP4R3B, MED15, MED16, MLEC, SLC30A9, SLC30A3, RAF1, NCBP2, PNISR, AP3D1, CLPTM1, CDC42, NUDT4, LARS1, RPLP2, SLC15A5, ABCF3, LRCH4,
TRAFD1, PEX19, TMEM198, GARIN3, GARIN4, FYRD1, FASTKD4, DCUN1D1, TES, MT-ATP8, OSBPL9, AADACL2, ATPAF1, AFAP1, LARS2, PSMC5, MARCHF6, MARCHF3, MARCHF8, WT1, PHB2, SPIDR, LUC7L2, SMA4, THRAP3,
GSTM3, TPST1, MCM6, MCM5, MCM2, PKMYT1, TMF1, CCDC62, CABLES2, RNF167, MRPL51, WDTC1, NF1, STRIP1, LASP1, ZNF816, SCARB2, SCARB1, DYNC1H1, CCNB2, PZP, LAMC1, HORMAD1, G3BP2, TNKS,
TESMIN, SERPINE2, TTC39A, PSD3, SLC25A3, RTN4, BUD23, WFS1, ELMO2, ATXN7L3, RAB18, RAB14, LMAN2L, TMEM248, ISG20L2, RPAP1, SEC23A, SON, NECTIN2, PDIA6, PDIA4, PDIA3, PDIA2, TSGA10, CRBN,
CRB1, SPATA31F1, CXXC1, THAP3, WHRN, DDX41, BTD, CROCC, TXNDC9, TXNDC2, HMGCR, RBPJ, NUP50, SPINK2, RSPH6A, NEK10, TRIM33, H2AC1, CD276, CELF1, ADAM32, DEDD, GNL3, GNL2, GNL1,
DYRK1B, MTDH, COQ8A, ASF1B, LMAN2, ZNF200, IDH1, GLYR1, CTR9, TRO, SLC26A8, ARFGAP2, VCY1B, BNIP2, AKAP12, IMPDH2, RPL23AP53, C1orf56, RPL41, RACGAP1, FGD5, KEAP1, POLA2, CUL4A, MAPRE1,
NR1H2, MED21, PARP6, KDELR1, ST13, SPOCK1, SPOCK2, SEC23IP, WIPI2, ATP6V1F, DTL, ATP6V1H, RBM14, MVP, ALB, ZNF10, ZC3H11A, CYB5R2, GOLGA4, SLCO3A1, RAD23B, RAD23A, TIMM23, CFL1, PLEKHG4,
RNF14, RNF11, STK40, CCDC117, CCDC110, IPO11, UQCRC2, RETSAT, KHDRBS1, GJA1, KDM3A, FER1L6, SMOC2, MYBL2, TUFM, MYCBP, NDRG4, SRSF7, CISD1, TIPARP, PIGG, PIGS, PIGV, NTRK3, SAP18,
PTOV1, CRY1, MLH1, AKAP4, TUBE1, CETN3, DNAJC8, DNAJC4, SORT1, PMPCB, PMPCA, NUCLEOLIN, GUK1, GUCA1A, CARS1, SYCP1, ADAM3A, SHC1, DPF2, RPL36A, SZRD1, PPP1R15B, ZRANB2, PCOLCE, SNRPA,
PRKAG1, PTTG1, E2F3, EEF2, LIPG, ARFGAP1, COX7A2, MTHFD1, RTCB, AP1B1, FAM170A, GTF3C3, GTF3C2, ATP6AP2, NARS1, NARF, GSPT1, RALGPS2, TOLLIP, PPP2R5C, CAPN11, THUMPD1, THUMPD3, SYNJ2, PCDHA9,
UBAP2, UBAP1, GNAI2, GNAI3, RPS13, RPS10, RPS15, RPS19, RPS18, PTPRF, IFIT5, MAP1LC3B, GIGYF2, C5orf58, REXO2, SLC25A19, TUBA3E, STAR, MRFAP1, IRF7, ZBTB17, TEX101, DDX19B, CMTM7, DMTF1,
TNFRSF1A, WASL, DAP, LRP12, BBS9, ARF6, RAB11FIP4, CDC37L1, SUB1, ARGLU1, SMARCA4, COL6A3, CUL2, CUL3, MRPL3, CYB561A3, LDHAL6B, CATSPER1, CATSPERG, CIAPIN1, PTP4A1, HEMK1, UQCC1, POLR2E, POLR2B,
ITFG1, TMEM230, ANKHD1, WASHC1, SUMO1, GOLGA7B, SGK1, ACP2, NT5C3A, MIR1244-1, MTMR6, MTMR2, FARP2, SCYL1, PRKCA, PRKCZ, RER1, CCDC92, SETDB1, RPL14, RPL17, RPL19, OXR1, RB1CC1, UBXN4,
TPTE, MYH11, REC114, PGD, PDE1A, DYM, SF3A3, RANBP9, RANBP6, RANBP3, TMEM9, MC1R, TMEM38B, HNRNPA2B1, RSRP1, OAT, COG8, COG2, COG1, CHTOP, COG4, C1QL3, RFWD3, DESI2, SART3,
RARS2, FAM186B, RNF26, ANKRD28, MYOF, CNOT2, CNOT7, GNPDA1, SLC12A6, LEPROTL1, SLC11A2, TUBB2B, PIWIL4, TCF25, NELFCD, GABARAPL2, PSME3, CLSTN3, CDS2, OVOL1, GSN, XRN2, PABPC3, PABPC4, PPME1,
CTNNBL1, NFATC3, IDE, ORC2, ORC1, GARIN5A, SH2B1, RGS22, UTS2, CYB5B, THOC5, GTSF1, MTMR14, POR, RBM42, C7, VCX3B, VCX3A, PPP1CB, ZYX, NUCB1, HSDL1, ARPC3, ARPC5, LAP3,
CDC50A, CMAS, SAMD12, TEX2, STARD3, DDX17, DDX18, ARFIP2, COXFA4L3, MSH2, MSH6, LRRC73, RAI14, PHTF1, NPIPB3, SLC35A4, SLC35A2, TOX4, TNPO3, METTL3, HCFC2, ROPN1, MOV10L1, SMCP, TTC7A,
ANKRD13A, SLC41A3, MCM3, CCDC47, COASY, FBXO24, FAM107B, PCMTD2, SIVA1, TOR1AIP1, KIFAP3, HSD11B1L, METAP1, MRPS35, MRPS31, NDUFV1, LAMA1, LAMA3, LAMA5, TEX264, VSIG1, SPATC1, CCHCR1, MAGI1, LY6E,
SPATA22, C11orf71, CFAP300, THBS3, DOK7, DOK5, ODAD2, ARMC5, CEP85, HNRNPDL, TTK, TMEM263, SRPK2, PES1, TMEM43, PAPOLB, WDR62, ASRGL1, SKIC8, SLC25A1, SLC25A5, SLC25A4, KIF5C, IARS2, USP44

Gene set: gonad
A reproductive gland (as an ovary or testis) that produces gametes. (BRENDA Tissue and Enzyme Source Ontology, BTO_0000534)
